# cholesterol catabolic process

Organism: Bos taurus
Source: Gene Ontology annotations
Aspect: biological process
Evidence codes: IEA electronic annotation

The chemical reactions and pathways resulting in the breakdown of cholesterol, cholest-5-en-3 beta-ol, the principal sterol of vertebrates and the precursor of many steroids, including bile acids and steroid hormones.

Genes annotated directly (3):
- CYP7A1 (cytochrome P450 family 7 subfamily A member 1): involved in, IEA
- CYP46A1 (cytochrome P450 family 46 subfamily A member 1): involved in, IEA
- CYP27A1 (cytochrome P450 family 27 subfamily A member 1): involved in, IEA

Identifier: GO:0006707
Synonyms: cholesterol breakdown; cholesterol catabolism; cholesterol degradation
Parent terms: is a cholesterol metabolic process; is a sterol catabolic process; is a alcohol catabolic process
